Organism: Homo sapiens
Source: Enrichr library ENCODE Histone Modifications 2015
Set type: genes marked by a histone modification in a cell type, from ChIP-seq
Resource: http://genome.ucsc.edu/ENCODE/downloads.html

Genes (2000):
A1BG, A1BG-AS1, AARSD1, ABAT, ABCG4, ABHD18, ABHD6, ABL2, ABR, ABRAXAS2, ACAA1, ACAD10, ACBD3, ACE, ACOT11, ACR, ACSBG1, ACSF2, ACSS2, ACTA1, ACTR10, ADAM19, ADAMTS2, ADAMTS7, ADAT1,
ADAT3, ADHFE1, ADIPOQ, ADK, ADPRS, ADRB1, AFTPH, AGFG2, AGGF1, AGO3, AGPAT1, AGRP, AHCTF1, AIRIM, AJUBA, AKAP9, AKR1B1, ALCAM, ALG8, ALPI, AMPD2, ANAPC16, ANAPC7, ANKRD13A, ANKRD30BL,
ANKRD35, ANKRD36BP1, ANKRD40CL, ANKRD42, ANKS3, ANLN, ANXA2R, ANXA7, AOC2, AP1S1, AP2M1, AP2S1, AP3M1, AP5M1, AP5Z1, APBB1, APCDD1, APCDD1L, APEX1, APLNR, APLP2, APOB, APPBP2, APPL1, AQP3,
AQP5, AQR, ARFIP1, ARGFXP2, ARHGAP11B, ARHGAP22, ARHGAP31, ARHGEF18, ARHGEF4, ARL1, ARL3, ARMC1, ARMH3, ARMH4, ARPC3, ARSK, ASAP3, ASB13, ASB16-AS1, ASB3, ASCC1, ASCC2, ASIC1, ASIC2, ASNSD1,
ASPHD1, ASPHD2, ATAD1, ATAD5, ATF6B, ATF7, ATG2A, ATG2B, ATG3, ATG4D, ATMIN, ATP13A3, ATP1A3, ATP2A1, ATP2C2, ATP5F1EP2, ATP5IF1, ATP5MGL, ATP5MJ, ATP5PD, ATP6V0D1, ATP6V1E1, ATP8B2, ATP9B, ATPAF2,
ATR, ATXN3, ATXN7L3, AUP1, AURKB, AVL9, B3GLCT, B3GNT8, B3GNT9, B4GALNT3, BACE1, BAG1, BANF1, BAX, BBS1, BBX, BCRP2, BDNF-AS, BECN1, BFSP2, BICDL1, BIK, BIRC2, BLMH, BLVRB,
BMAL2, BMPR2, BNIP1, BORCS8, BORCS8-MEF2B, BRAP, BRD8, BRICD5, BRK1, BRMS1L, BST1, BSX, BTD, BTN2A1, C10orf95, C11orf86, C15orf62, C16orf82, C18orf32, C1orf174, C1orf52, C1QTNF1, C1S, C21orf91, C22orf23,
C2orf68, C2orf69, C3orf49, C5orf15, CA5B, CACNG3, CACTIN, CACTIN-AS1, CADM4, CALCA, CALCOCO2, CAMK4, CAMP, CAMSAP2, CAMTA2, CAPN1, CAPN13, CAPN7, CAPN9, CARD19, CARNS1, CASP8AP2, CASZ1, CATSPERZ, CBY1,
CBY2, CCDC107, CCDC117, CCDC120, CCDC124, CCDC142, CCDC17, CCDC51, CCDC61, CCDC66, CCDC83, CCDC89, CCKAR, CCND3, CCNE2, CCNG1, CCNH, CCNO, CCT2, CCT6A, CD24, CD2BP2, CD300C, CD3G, CD55,
CD6, CD69, CDADC1, CDC20B, CDC40, CDC42EP2, CDCA3, CDCA5, CDCA8, CDK5RAP1, CDKL3, CDKN1A, CDKN3, CEACAM8, CELSR2, CEMP1, CENATAC, CENPE, CENPI, CEP152, CEP170, CEP19, CEP57L1, CFAP57, CFAP58,
CFAP61, CFAP92, CFL1P1, CFL2, CHADL, CHAF1B, CHAT, CHCHD2, CHGB, CHKB, CHKB-CPT1B, CHMP3, CHMP5, CHPT1, CHRNE, CHST7, CHUK, CINP, CIROZ, CITED2, CIZ1, CLCF1, CLDN20, CLIP4, CLP1,
CLPP, CLPS, CLPSL2, CMTM4, CMTM8, CNEP1R1, CNNM4, CNOT12, CNPY1, CNPY4, COASY, COG1, COL16A1, COL6A4P1, COLGALT1, COPB1, COPE, COPRS, COPS4, COPS5, COPS6, COQ10B, COQ4, CORIN, CORO2A,
COX14, COX15, COX5B, COX6A1, COX6B1, COX7C, CPNE2, CPNE3, CPNE4, CPOX, CPSF1, CPSF4, CPT1B, CRBN, CREG2, CRK, CRTAP, CRTC1, CRYAA, CRYBB2P1, CS, CSDC2, CSNK1G1, CSPG4, CSRNP1,
CST9, CTDSP1, CTNNBIP1, CTR9, CTRL, CTSG, CTSH, CTTN, CTXN2, CWC25, CXCL16, CXCL3, CXorf38, CYB5R4, CYBRD1, CYP1A1, CYP26A1, CYP2R1, CYP4F12, CYP51A1, DACT3, DAGLB, DAO, DAPK3, DBP,
DCAF1, DCAF13, DCAF7, DCLRE1C, DCTN5, DCTN6, DDX21, DDX27, DDX46, DDX47, DDX49, DDX50, DDX54, DEGS1, DELE1, DENND5A, DENND5B, DERL2, DGCR6L, DHX30, DHX33, DHX37, DHX8, DLD, DLEC1,
DLGAP4, DMPK, DMWD, DNAAF2, DNAAF8, DNAJB11, DNAJB7, DNAJB8-AS1, DNAJB9, DNAJC16, DNAJC18, DNAJC22, DNAJC4, DNAJC8, DNTTIP1, DOCK4, DOCK8, DOCK8-AS1, DONSON, DOP1B, DPH3, DPM3, DPP3, DRC3, DSCR10,
DTX4, DUSP12, DUSP16, DZANK1, EARS2, EBNA1BP2, ECD, ECI1, ECT2, EDEM3, EEF1B2, EFEMP2, EFNA1, EI24, EIF1AD, EIF1AX, EIF1AY, EIF2AK2, EIF2B1, EIF2B3, EIF2B5, EIF3L, EIF4G3, ELAC2, ELMO3,
ELN, ELOA, ELOF1, EMC4, EMC6, EME1, EML2, ENAH, ENKUR, ENPP2, ENTPD6, ENTREP3, EOLA1, EOLA2, EPB41L5, EPHB1, ERCC6L2, ERCC6L2-AS1, ERICH1, ERLEC1, ERMN, ERN1, ESF1, ESM1, EXOC5,
EXOC7, EXOG, EXOSC6, EYA3, EZH1, EZH2, F13A1, F2R, FAF2, FAH, FAHD1, FAM107A, FAM117B, FAM131B, FAM149B1, FAM167A, FAM168A, FAM168B, FAM169BP, FAM219B, FAM221A, FAM222B, FAM234A, FAM24B, FAM24B-CUZD1,
FAM32A, FAM76B, FAM89A, FAM89B, FANCF, FARSA, FBRS, FBXL18, FBXL20, FBXO10, FBXO3, FBXO45, FBXO46, FBXO7, FBXW2, FER1L6, FERMT2, FERMT3, FEV, FGB, FGD3, FGF1, FGF23, FGFBP2, FIS1,
FIZ1, FKBP1AP1, FLT3, FLVCR1, FLVCR1-DT, FN3KRP, FNDC11, FNDC3A, FNDC5, FOS, FOSB, FOXN1, FOXN3-AS2, FOXRED1, FREM3, FRMD4A, FXR2, FXYD3, FZD3, GAB3, GABRA1, GAD2, GALNT12, GANAB, GAPVD1,
GATC, GBA1LP, GCAT, GCDH, GCLM, GDAP2, GDF15, GDPD3, GEMIN7, GFRA3, GGA3, GGCX, GGN, GGT5, GHITM, GHRHR, GINS3, GINS4, GJA10, GJB2, GLG1, GLI1, GLI3, GLMN, GLS2,
GMDS, GNAS, GNG12, GNG8, GNLY, GNPTG, GOLGA5, GOLGA7, GOLGA7B, GOLPH3, GOT1, GP6, GP9, GPALPP1, GPATCH3, GPC2, GPC5, GPD1L, GPKOW, GPN2, GPR101, GPR137C, GPR157, GPR161, GPR180,
GPR55, GPS1, GPSM2, GPX2, GSEC, GSTCD, GSTO2, GTF2E1, GTF2H3, GTF3C1, GTF3C2, GTPBP2, GTPBP6, GVINP1, GYG2P1, GZMM, H1-0, H1-2, H1-3, H2AC11, H2AC13, H2AC17, H2AC7, H2AC8, H2BC11,
H2BC13, H2BC17, H2BC5, H2BC7, H2BC8, H2BC9, H2BW1, H3C10, H3C11, H3C12, H3C2, H3C3, H3C4, H3C8, H4C1, H4C11, H4C12, H4C2, H4C5, H4C8, HACE1, HACL1, HADHA, HADHB, HAGH,
HAPLN2, HAT1, HCFC2, HDAC1, HDAC11, HDHD3, HECTD3, HECTD4, HELQ, HERPUD2, HEXD, HEXIM2, HEY1, HHIP, HIC1, HID1, HIGD1B, HINFP, HMBS, HMG20B, HMGN2, HPD, HPSE, HSCB, HSD11B1L,
HSD17B4, HSH2D, HSP90B1, HSPA13, HSPA5, HSPB8, HTR1A, HTR1D, HTR2A, HTR5A, HYCC2, ICOSLG, ID1, ID2, IDH3A, IDS, IFI30, IFNAR1, IFT20, IFT52, IFT54, IFTAP, IGFBP6, IGSF6, IK,
IKBKG, IL15RA, IL17REL, IL1R2, IL21R, IL27RA, IL3, IL36G, IL37, IL3RA, IL5, IL6, IL6R, ILK, ILRUN, IMP4, IMPDH1, INA, ING3, INO80, INO80B, INO80B-WBP1, INSR, INTS12, INTS15,
INTS3, INTS8, IQCN, IQGAP2, IQSEC2, IQUB, IRAG1, IRF9, IRX5, ISM1, ITCH, ITFG2, ITGA3, ITGA6, ITGB3, ITM2B, ITPKC, IVNS1ABP, JAGN1, JPH1, JUN, JUNB, JUND, KANK2, KARS1,
KAT14, KAT8, KATNIP, KBTBD6, KCNG4, KCNH2, KCNH8, KCNJ14, KCNJ9, KCNMB4, KCTD11, KCTD13, KCTD16, KCTD18, KCTD2, KCTD5, KDM5D, KIAA0825, KIAA1549L, KIF20A, KIF20B, KIF3A, KIF3B, KLC4, KLF10,
KLHDC2, KLHL20, KLHL28, KLHL7, KMT5C, KRABD4, KRAS, KRCC1, KRI1, KRT73, KRTAP12-4, KRTAP21-2, KRTAP5-9, KRTCAP2, KRTDAP, KSR1, KXD1, KYAT1, LAG3, LAIR1, LAMB2P1, LAMB3, LAMP1, LARP7, LAT,
LCTL, LEAP2, LEFTY2, LETMD1, LGMN, LHB, LHFPL5, LHFPL7, LIFR, LILRA2, LILRA5, LIN7C, LINC00160, LINC00273, LINC00327, LINC00475, LINC00526, LINC00685, LINC01548, LINC02145, LINC02693, LINC02716, LINC03042, LITATS1, LLPH,
LMBR1, LMNA, LMO2, LOC100128264, LOC100128531, LOC100129550, LOC100130581, LOC100130705, LOC100130880, LOC100131096, LOC100133091, LOC100133612, LOC100134259, LOC100144603, LOC100268168, LOC100271836, LOC100272228, LOC100287482, LOC100288637, LOC100288842, LOC100289178, LOC100293516, LOC100505622, LOC100505624, LOC100505826,
LOC100505876, LOC100506023, LOC100506068, LOC100506229, LOC100506233, LOC100506321, LOC100506686, LOC100507299, LOC100507341, LOC100507410, LOC100507588, LOC100652739, LOC113230, LOC149134, LOC151171, LOC153684, LOC283761, LOC284009, LOC284080, LOC284276, LOC284801, LOC284950, LOC285375, LOC286059, LOC286114,
LOC338963, LOC339290, LOC340074, LOC389247, LOC389765, LOC399815, LOC400238, LOC400891, LOC401074, LOC493754, LOC641367, LOC646214, LOC646576, LOC646851, LOC649133, LOC654433, LOC728392, LOC728743, LOC728758, LOC729678, LONP2, LPAR5, LPIN3, LRBA, LRFN3,
LRIG2, LRP11, LRP4, LRRC18, LRRC46, LRRC8A, LRRFIP2, LRWD1, LSM11, LSM5, LTV1, LXN, LYPLA2, LYSMD1, LYSMD2, LYSMD4, LYZL4, M6PR, MAD2L1BP, MAF, MAGT1, MALSU1, MALT1, MAN2B1, MAN2C1,
MANSC1, MAP2K2, MAP3K12, MAPKAPK5, MAPKAPK5-AS1, MAPKBP1, MARCHF4, MARCHF9, MAST1, MAST2, MASTL, MATCAP2, MAU2, MAVS, MAX, MBD5, MBTD1, MCC, MCF2L2, MCRS1, MCTS2, MDH2, MEA1, MEAF6, MED1,
MED17, MED19, MED30, MED4, MED7, MELK, MEOX1, METTL17, METTL4, MFAP1, MFF, MFN1, MFSD8, MGAT5B, MGC15885, MGP, MIA3, MICAL2, MICAL3, MICOS13, MIEN1, MIPEP, MIR1-2, MIR103A2, MIR103B2,
MIR106A, MIR1184-1, MIR1184-2, MIR1184-3, MIR1185-1, MIR1185-2, MIR1248, MIR1253, MIR125A, MIR1304, MIR132, MIR1324, MIR141, MIR1538, MIR1539, MIR155, MIR181C, MIR181D, MIR182, MIR1827, MIR186, MIR18B, MIR1909, MIR190B, MIR193B,
MIR19B2, MIR200C, MIR20B, MIR212, MIR22HG, MIR26B, MIR3126, MIR3130-1, MIR3130-2, MIR3136, MIR3178, MIR3186, MIR3189, MIR328, MIR3609, MIR363, MIR3652, MIR3655, MIR3656, MIR365A, MIR3676, MIR3677, MIR3913-1, MIR3913-2, MIR3928,
MIR3935, MIR424, MIR4323, MIR4426, MIR4434, MIR4467, MIR4482, MIR4516, MIR4517, MIR4521, MIR4523, MIR4533, MIR4534, MIR4651, MIR4656, MIR4658, MIR4660, MIR4667, MIR4680, MIR4684, MIR4696, MIR4706, MIR4713, MIR4717, MIR4721,
MIR4727, MIR4745, MIR4767, MIR4774, MIR4783, MIR494, MIR503HG, MIR504, MIR550A1, MIR550B1, MIR567, MIR570, MIR575, MIR589, MIR614, MIR627, MIR634, MIR639, MIR643, MIR663A, MIR663B, MIR7-3, MIR7-3HG, MIR769, MIR877,
MIR9-1HG, MIR9-3, MIR92A2, MIR940, MIR942, MIRLET7I, MITD1, MLLT10P1, MLX, MMP14, MMP24, MMP9, MOB3B, MOB4, MOGS, MOSPD2, MPC1, MPG, MPP2, MPV17L2, MRPL10, MRPL2, MRPL27, MRPL28, MRPL30,
MRPL39, MRPL4, MRPL53, MRPL57, MRPL58, MRPS14, MRPS17, MRPS18C, MRPS31, MRPS7, MRS2, MS4A15, MSH2, MSRB2, MTFR1, MTIF3, MTMR14, MTMR4, MTRES1, MTRNR2L2, MTRNR2L3, MUC17, MUC4, MVB12B, MVP,
MXD1, MXRA7, MYL12A, MYSM1, MZF1, NAA20, NAA60, NANOS3, NAPG, NAT14, NBPF3, NCAPD2, NCLN, NCOR1, NCR2, NDC80, NDEL1, NDST2, NDUFA2, NDUFA5, NDUFAF5, NDUFAF6, NDUFAF8, NDUFB3, NDUFB4,
NDUFB7, NDUFC2, NDUFC2-KCTD14, NDUFS1, NDUFS3, NDUFS5, NDUFV1, NDUFV3, NECAB3, NECTIN2, NEK10, NEK3, NEK5, NEMF, NEMP1, NEU1, NFAT5, NFIX, NFKBIA, NFRKB, NFXL1, NFYA, NGF, NGFR, NHP2,
NIPAL2, NKAP, NLGN2, NME9, NOG, NOL11, NOL12, NOL3, NOXO1, NPAS4, NPM2, NPPC, NQO2, NR1D1, NR1I3, NR2C1, NR2E3, NR2F1-AS1, NR4A3, NRIP3, NSMCE4A, NTN4, NUDT19, NUDT22, NUFIP1,
NUP133, NUP205, NUP214, NUP43, NUP85, NYAP1, OARD1, OCSTAMP, ODAM, OGDH, OGFOD3, OPTN, OR10P1, OR1I1, OR2B11, OR2Z1, OR51L1, OR51S1, ORAI3, ORC2, ORMDL1, OS9, OSGEP, OSTM1, OTUB2,
OXNAD1, P2RX5, P2RX5-TAX1BP3, P2RX6P, PABIR1, PABPC1L, PAGR1, PAK6, PALB2, PANK2, PARN, PARVB, PCCB, PCDH9, PCDHGC3, PCIF1, PCMT1, PCNP, PCNX2, PCOTH, PCP4, PCYT1A, PDCD7, PDE6D, PDGFB,
PDHA1, PDLIM2, PDXDC1, PEAR1, PECR, PELP1, PER1, PEX39, PEX6, PFDN5, PGAM4, PGAP1, PGAP6, PGD, PGLS, PHAF1, PHC1, PHOSPHO1, PHTF2, PIGT, PIGX, PIH1D1, PIK3R4, PILRB, PIP5K1A,
PISD, PLA2G2F, PLAU, PLCB3, PLCXD1, PLEKHG3, PLEKHH1, PLIN3, PLK2, PLPBP, PLPP5, PLPPR2, PLRG1, PLXNA3, PML, PMPCB, PMS1, PMS2P1, PMS2P3, PNOC, PNP, PNPLA5, PNPT1, PNRC2, POLA2,
POLD4, POLH, POLQ, POLR2D, POLR2F, POLR2G, POLR2I, POLR2J3, POLR3A, POLR3F, POLR3K, POM121, POMZP3, POR, POU2F2, POU5F1P4, PPAN, PPAN-P2RY11, PPIH, PPM1H, PPM1J, PPOX, PPP1R14C, PPP1R3E, PPP1R7,
PPP2R5C, PPP3CB, PRAG1, PRB1, PRDM11, PRDX3, PRDX4, PRDX5, PRICKLE4, PRIMA1, PRKAR2B, PRKCB, PRKCI, PRKCSH, PRKRA, PRLHR, PRMT2, PRMT7, PRNT, PROP1, PROSER2, PROSER3, PRP4K, PRPF18, PRR13,
PRR22, PRR5-ARHGAP8, PRRT3, PRRT4, PRSS22, PRSS46P, PRSS55, PRTG, PSEN1, PSKH1, PSMB3, PSMB8, PSMC1, PSMC3IP, PSMC4, PSMC5, PSMC6, PSMD12, PSMD4, PSMD9, PSME3, PSPH, PSTPIP2, PTAFR, PTCD1,
PTCH2, PTCHD1, PTGIS, PTPN12, PTPRJ, PTS, PUDP, PVALEF, PWP1, PYGB, RAB23, RAB2B, RAB3A, RAB3GAP2, RAB40B, RAB4B, RAB4B-EGLN2, RAB5B, RAB5C, RABEP2, RABGEF1, RABL3, RACK1, RAD17, RAD54L2,
RAET1K, RALGAPB, RANBP2, RANGAP1, RANGRF, RAPGEF2, RAPH1, RARS2, RASGEF1C, RASL11A, RBFA, RBFOX2, RBM42, RBM8A, RCAN3, RCAN3AS, RCOR3, RELA, RELB, REM2, RETREG1, RETREG3, RFC2, RFNG, RFX1,
RFXANK, RHBDD2, RHO, RHOT1, RHOV, RIC1, RILPL2, RIOK3, RIPK1, RIPOR1, RIPOR3, RMC1, RMND5B, RNASE8, RNASEH1, RNASEH1-DT, RNASEH2A, RNASET2, RND1, RNF103-CHMP3, RNF125, RNF169, RNF185, RNF19B, RNF216P1,
RNF24, RNF40, RNF41, RNF5P1, RNFT2, ROCK1P1, RPA1, RPAP2, RPH3A, RPL15, RPL19P12, RPL26L1, RPL27, RPL30, RPL32P3, RPL41, RPN1, RPP25, RPS13, RPS20, RPS23, RPS25, RPS5, RPUSD2, RRAGC,
RRP36, RRP7A, RRP7BP, RRP8, RSKR, RSPH1, RSPH9, RTF1, RTN2, RTN4RL2, RUBCNL, RUNDC1, RUSF1, S100A16, S100A5, S100B, SAC3D1, SAMD4A, SAMHD1, SAP130, SAP18, SAP30, SARM1, SAT2, SBDSP1,
SCAMP2, SCAMP4, SCAMP5, SCAND3, SCAPER, SCARNA1, SCARNA10, SCARNA18, SCARNA5, SCARNA6, SCGB1D1, SCGN, SCN1B, SCN4B, SCN5A, SCNM1, SCUBE2, SCYL1, SDCCAG8, SDE2, SDHAF1, SDR39U1, SEBOX, SEC14L3, SEC14L5,
SEC24A, SEC31A, SEC61A2, SEC61G, SELENOM, SEMA5B, SENP2, SENP8, SEPHS2, SEPTIN5, SERPINA13P, SERPINE1, SERPINE2, SEZ6L, SEZ6L2, SF3B6, SFI1, SFRP1, SFTPC, SFXN2, SGF29, SGSM2, SGTA, SHANK3, SHBG,
SHISA2, SIAH3, SIGLEC10, SIKE1, SIPA1L3, SIRT7, SIVA1, SKA3, SKIC3, SKIL, SLC10A1, SLC12A7, SLC13A3, SLC17A4, SLC17A6, SLC25A1, SLC25A16, SLC25A20, SLC25A30, SLC25A32, SLC25A39, SLC25A46, SLC25A5-AS1, SLC25A51, SLC26A10P,
SLC30A4, SLC30A6, SLC35A5, SLC35B1, SLC35E4, SLC36A3, SLC38A9, SLC39A14, SLC43A1, SLC44A1, SLC49A4, SLC4A7, SLC5A1, SLC6A18, SLC6A19, SLC71A3P, SLC7A5P1, SLC7A6OS, SLC8B1, SLC9A7, SLCO2B1, SLF1, SLFN5, SMARCD3, SMC5,
SMG1, SMIM14, SMIM5, SMOC1, SMPD1, SMPD3, SMYD4, SNAI1, SNAI2, SNAPIN, SNORA10, SNORA13, SNORA14B, SNORA15, SNORA23, SNORA33, SNORA4, SNORA40, SNORA44, SNORA48, SNORA50C, SNORA53, SNORA5A, SNORA5B, SNORA5C,
SNORA61, SNORA62, SNORA63, SNORA64, SNORA68, SNORA71A, SNORA72, SNORA7B, SNORA81, SNORA9, SNORD100, SNORD104, SNORD108, SNORD11, SNORD11B, SNORD138, SNORD15B, SNORD1A, SNORD1B, SNORD1C, SNORD21, SNORD22, SNORD29, SNORD30, SNORD31,
SNORD32A, SNORD32B, SNORD33, SNORD34, SNORD35A, SNORD38A, SNORD38B, SNORD41, SNORD42A, SNORD44, SNORD47, SNORD4A, SNORD4B, SNORD52, SNORD54, SNORD58A, SNORD58B, SNORD60, SNORD67, SNORD73A, SNORD77, SNORD78, SNORD79, SNORD80, SNORD83A,
SNORD83B, SNORD87, SNORD89, SNORD91A, SNORD91B, SNORD95, SNORD97, SNORD99, SNRNP25, SNRPE, SNTB2, SNX16, SNX32, SNX4, SOD2, SOX10, SPACA6, SPAST, SPATA19, SPECC1L, SPNS1, SPOCK2, SPP1, SPPL2C, SPRING1,
SPRR4, SPRY3, SPTBN4, SPTLC2, SPTY2D1, SRFBP1, SRP68, SRPK3, SRPRA, SRRM3, SRRM5, SRY, SSB, SSR2, ST3GAL4, ST6GAL1, STAM, STAT3, STIP1, STK10, STK4, STX12, STX4, STYK1, STYX,
STYXL1, SUCLA2, SUDS3, SUFU, SUGP1, SULT1C5P, SUMO1, SUPV3L1, SYAP1, SYMPK, SYN1, SYNE3, SYS1, SYS1-DBNDD2, SYT5, TAB3, TADA1, TADA3, TAF1C, TAF6, TAF6L, TAF7, TAMM41, TAOK1, TAS2R30,
TASP1, TAX1BP3, TBC1D21, TBC1D22B, TBC1D23, TBCCD1, TBL2, TBP, TBX21, TCF23, TEC, TECPR2, TECR, TEF, TEPSIN, TERF2IP, TESK2, TET3, TFCP2L1, TFDP2, TFIP11, TGFBRAP1, TGM3, THAP5, THBS2,
THNSL1, THOC1, TICAM1, TIGD3, TIGD4, TIMCC, TIMM10, TIMM44, TIPRL, TJP1, TLCD3B, TMA7, TMC6, TMED1, TMED4, TMEM120B, TMEM130, TMEM145, TMEM150A, TMEM158, TMEM169, TMEM179B, TMEM184C, TMEM217, TMEM223,
TMEM259, TMEM260, TMEM263, TMEM266, TMEM38B, TMEM40, TMEM60, TMEM87B, TMF1, TMOD2, TMSB4X, TMX2, TMX2-CTNND1, TNFAIP1, TNFRSF10D, TNFRSF21, TNR, TOGARAM2, TOM1L2, TOMM22, TOX4, TP53BP1, TP53INP2, TPR, TPRKB,
TRAF7, TRAFD1, TRAIP, TRAK1, TRAPPC13, TRAPPC3, TRAPPC4, TRAPPC8, TREML2, TRIAP1, TRIM23, TRIM4, TRIM45, TRIM5, TRIM54, TRIM65, TRIM7, TRMT112, TRMT61A, TRMT61B, TRPC7, TRPT1, TRPV1, TRRAP, TSC22D3,
TSFM, TSPAN11, TSPAN9, TSPOAP1, TSR1, TSR3, TTBK2, TTC28, TTC31, TTC9, TTC9C, TTLL6, TTTY14, TTTY15, TTTY16, TUBB1, TUBB2A, TUBG1, TULP4, TWF1, TXNIP, UBA3, UBA5, UBAP1L, UBE2D1,
UBE2QL1, UBE2T, UBE2V1, UBE4A, UBFD1, UBL5, UBR3, UCHL3, UCP3, UFM1, ULK4, UMODL1-AS1, UNC119, UNC13A, UNC45B, UNG, UPF2, UPK2, UPK3A, UPK3B, UPRT, UQCRBP1, UQCRC2, URB1, URB1-DT,
USP16, USP3, USP42, UTP11, UTP18, UTP6, VBP1, VCL, VCPKMT, VDAC3, VEGFB, VGLL4, VMA22, VPS35, VPS36, VPS39, VPS72, VSTM2L, WASF1, WBP1, WBP1L, WBP2, WDR3, WDR45B, WDR59,
WDR83, WDR83OS, WFDC3, WIPI2, WNT10A, WNT11, XKR7, XPO5, YAE1, YEATS4, YIPF5, YJU2, YJU2B, ZBED8L, ZBP1, ZBTB21, ZC3H10, ZC3H12A, ZC3H12D, ZFAND2B, ZFP1, ZFP14, ZFP82, ZFPL1, ZGRF1,
ZHX3, ZKSCAN1, ZMYND15, ZNF101, ZNF106, ZNF12, ZNF136, ZNF14, ZNF17, ZNF174, ZNF197, ZNF20, ZNF212, ZNF213, ZNF251, ZNF252P, ZNF252P-AS1, ZNF264, ZNF266, ZNF277, ZNF28, ZNF324, ZNF331, ZNF350, ZNF37A,
ZNF37BP, ZNF382, ZNF407, ZNF415, ZNF420, ZNF436, ZNF445, ZNF48, ZNF480, ZNF490, ZNF526, ZNF529, ZNF548, ZNF555, ZNF557, ZNF57, ZNF576, ZNF584, ZNF587, ZNF597, ZNF607, ZNF623, ZNF655, ZNF670, ZNF670-ZNF695,
ZNF680, ZNF691, ZNF701, ZNF704, ZNF707, ZNF749, ZNF765, ZNF770, ZNF771, ZNF777, ZNF782, ZNF791, ZNF808, ZNF821, ZNF823, ZNF837, ZNF839, ZNF865, ZNHIT3, ZNHIT6, ZSCAN25, ZSCAN29, ZSCAN32, ZUP1, ZYG11B

Gene set: H4K20me1 T-cell acute lymphoblastic leukemia hg19
